Organism: Homo sapiens
Source: Enrichr library Jensen TISSUES
Set type: genes or proteins expressed in a tissue or cell type
Resource: http://tissues.jensenlab.org/

Genes (10):
ATP6V0B, FREM1, KIDINS220, KRT7, MIR100HG, MIR4435-2HG, MNX1, MT-CO1, SALL1, SERPINB3

Gene list: Anus
